MP_INCREASED_SUSCEPTIBILITY_TO_HERPESVIRALES_INFECTION
Mus musculus, MSigDB 2026.2.Mm, Mammalian Phenotype Ontology

increase in the likelihood that an organism will develop ill effects from infection with a Herpesvirales virus or from components of or toxins produced by a Herpesvirales virus

Exact source: MP:0020916

Members (61):
Tyk2 Msr1 Tlr3 Myd88 Irf1 Stat1 Pycard Zbp1 Hps5 Il36g Unc93b1 Agbl5 Unc13d Tyrobp Cxcl10 Ifnar1 H2-T23 Slfn2 Dicer1 Il12a Usp20 Rnf144a Flt3 Ifng Dtnbp1
Cd8a Cxcr2 Gzmm Jak3 Tlr9 Lyst Ptprc Ifngr1 Aim2 Cgas Eif2ak4 Il15 Zdhhc1 Prf1 Foxn1 Agbl4 Trim41 Pik3cd Plcg2 Irf7 Ticam1 Klra17 Ifnar2 Diaph1 Kcnj8
Ap3b1 Ifne Zcchc3 Nedd9 Klra8 Trim14 Tap1 Hcfc2 Atf2 Mbtps1 Sting1
